Organism: Homo sapiens
Source: Harmonizome dataset CTD Gene-Disease Associations
Set type: disease
Association: gene-disease associations by manual literature curation
Measurement: association by literature curation

Genes (13):
S100B DRD4 BDNF TH DRD2 CASP7 CASP3 FAS FOS MAPK8 SLC11A2 ATP1A1 BCL2

Gene set: Attention Deficit and Disruptive Behavior Disorders
Link: http://ctdbase.org/detail.go?type=disease&acc=MESH:D019958
